Hematopoietic cells, Liver
Homo sapiens, singleCellBase

Subtypes: Hematopoietic progenitors
Papers: Characterization and generation of Human definitive multipotent hematopoietic stem/progenitor cells
Tissue: Liver

Markers, PMID 33298886 (1):
SPN
